Organism: Homo sapiens
Source: miEAA, miRTarBase mature

microRNAs (2):
hsa-miR-148b-3p, hsa-miR-335-5p

microRNA set: KHDRBS2
